Set: PMC9169495-cd-21-0813 Supplementary Methods And Figures suppst1-st10.docx-9-AR AR
Species: Homo sapiens
Database: Enrichr library Rummagene transcription factors
Study: PMC9169495
Set type: gene sets mined from supplementary tables of open-access papers
Resource: https://rummagene.com/

Genes (31):
- AURKA (aurora kinase A)
- BCOR (BCL6 corepressor)
- BORCS8-MEF2B (BORCS8-MEF2B readthrough)
- CCN6 (cellular communication network factor 6)
- CD79B (CD79b molecule)
- CDKN2A (cyclin dependent kinase inhibitor 2A)
- CDKN2B (cyclin dependent kinase inhibitor 2B)
- CRLF2 (cytokine receptor like factor 2)
- DNMT3A (DNA methyltransferase 3 alpha)
- ERBB4 (erb-b2 receptor tyrosine kinase 4)
- FANCF (FA complementation group F)
- FGF3 (fibroblast growth factor 3)
- FLT3 (fms related receptor tyrosine kinase 3)
- GATA4 (GATA binding protein 4)
- GRM3 (glutamate metabotropic receptor 3)
- IGF1R (insulin like growth factor 1 receptor)
- JAK1 (Janus kinase 1)
- KEL (Kell metallo-endopeptidase (Kell blood group))
- LZTR1 (leucine zipper like post translational regulator 1)
- MEF2B (myocyte enhancer factor 2B)
- MUTYH (mutY DNA glycosylase)
- NOTCH1 (notch receptor 1)
- PAK3 (p21 (RAC1) activated kinase 3)
- PIK3CA (phosphatidylinositol-4,5-bisphosphate 3-kinase catalytic subunit alpha)
- PRDM1 (PR/SET domain 1)
- RAC1 (Rac family small GTPase 1)
- RNF43 (ring finger protein 43)
- SF3B1 (splicing factor 3b subunit 1)
- SOX10 (SRY-box transcription factor 10)
- STK11 (serine/threonine kinase 11)
- TNFRSF14 (TNF receptor superfamily member 14)
